Organism: Saccharomyces cerevisiae
Source: YeastEnrichr library PPI Hubs BioGRID 2018
Set type: interaction partners of the named gene

Genes (58):
- ARR1 (Arr1p)
- BRR2 (ATP-dependent RNA helicase BRR2)
- BUD27 (prefoldin-like protein)
- CCR4 (CCR4-NOT core exoribonuclease subunit CCR4)
- CDC60 (leucine--tRNA ligase CDC60)
- CEF1 (Cef1p)
- CKA1 (casein kinase 2 catalytic subunit CKA1)
- CLF1 (Clf1p)
- CWC2 (active spliceosome conformation promoter CWC2)
- CWC21 (U2-type spliceosomal complex subunit CWC21)
- CWC23 (U2-type spliceosomal complex subunit CWC23)
- DBF2 (serine/threonine-protein kinase DBF2)
- DHH1 (DExD/H-box ATP-dependent RNA helicase DHH1)
- DIA4 (putative serine--tRNA ligase DIA4)
- DSL1 (Dsl1p)
- ETP1 (Etp1p)
- GEA1 (Arf family guanine nucleotide exchange factor GEA1)
- GIS2 (mRNA-binding translational activator GIS2)
- ISY1 (Isy1p)
- KAR3 (Kar3p)
- KIN3 (serine/threonine protein kinase KIN3)
- LAA2 (Laa2p)
- LAM4 (Lam4p)
- MDV1 (Mdv1p)
- MHT1 (S-adenosylmethionine-homocysteine S-methyltransferase MHT1)
- MPT5 (Mpt5p)
- MSH1 (mismatch repair ATPase MSH1)
- MUM2 (Mum2p)
- MYO1 (myosin 1)
- NAB2 (mRNA-binding protein NAB2)
- NAS2 (Nas2p)
- NCA2 (Nca2p)
- NIP100 (Nip100p)
- NNF1 (MIND complex subunit NNF1)
- NOT3 (CCR4-NOT core subunit NOT3)
- NTC20 (Ntc20p)
- POF1 (nicotinamide-nucleotide adenylyltransferase)
- PRP43 (DEAH-box ATP-dependent RNA helicase PRP43)
- PRP8 (U4/U6-U5 snRNP complex subunit PRP8)
- PTK2 (protein kinase PTK2)
- SIR4 (chromatin-silencing protein SIR4)
- SKA1 (Ska1p)
- SLA1 (cytoskeletal protein-binding protein SLA1)
- SMB1 (mRNA splicing protein SMB1)
- SNF1 (AMP-activated serine/threonine-protein kinase catalytic subunit SNF1)
- SNT309 (Snt309p)
- SPC105 (kinetochore-microtubule binding complex subunit SPC105)
- SPC72 (gamma-tubulin complex subunit SPC72)
- SPP382 (mRNA splicing protein SPP382)
- SVL3 (Svl3p)
- SYF1 (mRNA splicing protein SYF1)
- SYF2 (Syf2p)
- TPK1 (cAMP-dependent protein kinase catalytic subunit TPK1)
- TYE7 (Tye7p)
- URA5 (orotate phosphoribosyltransferase URA5)
- YCK1 (serine/threonine protein kinase YCK1)
- YJU2 (mRNA splicing protein YJU2)
- YKE2 (tubulin-binding prefolding complex subunit YKE2)

Gene set: NTR2
